SBSN (Homo sapiens): relations recorded in MSigDB transcription factor motif sets

SBSN has its expression controlled by CEBPA; CEBPB; CEBPD; GTF2A1; GTF2A2; JUN; LEF1; MAZ; PAX4; REPIN1.